# cuticle pigmentation

Organism: Drosophila melanogaster
Source: Gene Ontology annotations
Aspect: biological process
Evidence codes: IEA electronic annotation; IGI genetic interaction; IMP mutant phenotype

Establishment of a pattern of pigment in the cuticle of an organism.

Genes annotated directly (10):
- e (ebony): involved in, IGI with y PMID:11934851; IMP PMID:11934851
- Pu (Punch): involved in, IMP PMID:3115849
- ovo (ovo): involved in, IMP PMID:16933974
- speck (speck): involved in, IMP PMID:32709620
- t (tan): involved in, IMP PMID:16299587
- b (black): involved in, IMP PMID:4623462
- ple (pale): involved in, IMP PMID:20211259; IMP PMID:29306642
- stw (straw): involved in, IMP PMID:21138977
- y (yellow): involved in, IGI with e PMID:11934851; IMP PMID:11934851
- Burs (Bursicon): involved in, IMP PMID:15242619; IEA

Further genes annotated to more specific terms (4):
- Ddc (Dopa decarboxylase)
- ATP7 (ATP7)
- Duox (Dual oxidase)
- Ype (Yippee)

Identifier: GO:0048067
Parent terms: is a developmental pigmentation; part of cuticle development
Child terms with annotated genes: adult chitin-containing cuticle pigmentation (6)
